Organism: Homo sapiens
Source: Probes & Drugs

Targets (7):
- ALDH1A1 (aldehyde dehydrogenase 1 family member A1): biochemical pActivity 4.6
- AMPC: biochemical pActivity 4.35
- HPGD (15-hydroxyprostaglandin dehydrogenase): biochemical pActivity 4.6
- KDM4E (lysine demethylase 4E): biochemical pActivity 4.6
- MAPK1 (mitogen-activated protein kinase 1): biochemical pActivity 4.4
- PKM (pyruvate kinase M1/2): biochemical pActivity 4.45
- RORC (RAR related orphan receptor C): biochemical pActivity 4.45

Compound: WAY-625063
